M.dra
Caenorhabditis elegans, Alliance of Genome Resources curated wild-type expression

post-embryonic cell of pedigree M.dra

Identifier: WBbt:0007170
Parent terms: is a post-embryonic cell

Genes expressed here (3):
- fozi-1 (Formin-homology and zinc finger domains protein 1): (Nematoda Life Stage, immunohistochemistry) PMID:17138663
- hlh-8 (Twist-related protein): (Nematoda Life Stage, immunohistochemistry) PMID:9716413; (Nematoda Life Stage, in situ reporter) PMID:9716413
- mls-2 (Homeobox protein mls-2): (Nematoda Life Stage, immunohistochemistry) PMID:16107479
